Carnitine deficiency
Homo sapiens, Enrichr library DisGeNET

Set type: genes associated with a disease
Resource: https://www.disgenet.org

Genes (9):
- ACAD8 (acyl-CoA dehydrogenase family member 8)
- ACAD9 (acyl-CoA dehydrogenase family member 9)
- ACADL (acyl-CoA dehydrogenase long chain)
- ACADM (acyl-CoA dehydrogenase medium chain)
- ACADVL (acyl-CoA dehydrogenase very long chain)
- CTNS (cystinosin, lysosomal cystine transporter)
- HMGCL (3-hydroxy-3-methylglutaryl-CoA lyase)
- SLC22A5 (solute carrier family 22 member 5)
- SLC25A20 (solute carrier family 25 member 20)
